apoptotic DNA fragmentation
Caenorhabditis elegans, Gene Ontology annotations

The cleavage of DNA during apoptosis, which usually occurs in two stages: cleavage into fragments of about 50 kbp followed by cleavage between nucleosomes to yield 200 bp fragments.

Identifier: GO:0006309
Synonyms: DNA catabolic process during apoptosis; DNA catabolism during apoptosis; DNA fragmentation involved in apoptotic nuclear change; endonucleolytic DNA catabolic process involved in apoptosis
Parent terms: is a DNA catabolic process; part of apoptotic nuclear changes
Aspect: biological process
Evidence codes: IBA biological aspect of ancestor; IDA direct assay; IGI genetic interaction; IMP mutant phenotype

Genes annotated directly (12):
- cps-6 (Endonuclease G, mitochondrial): involved in, IDA PMID:11452313; IMP PMID:11452313; IGI with wah-1 PMID:12446902; IMP PMID:12446902; 3 more
- crn-1 (Flap endonuclease 1): involved in, IDA PMID:12840007; IGI with nuc-1 PMID:12840007
- crn-2 (Deoxyribonuclease TATDN1): involved in, IDA PMID:12718884; IGI with nuc-1 PMID:12718884
- crn-3 (Exosome complex component 10 homolog): involved in, IGI with nuc-1 PMID:12718884; IMP PMID:12718884
- crn-4 (3'-5' exonuclease crn-4): involved in, IDA PMID:12718884; IGI with nuc-1 PMID:12718884; IMP PMID:18981218
- crn-5 (Exosome complex component RRP46 homolog): involved in, IMP PMID:12718884
- crn-6 (Cell death-related nuclease 6): involved in, IGI with nuc-1 PMID:12718884; IMP PMID:12718884; IMP PMID:19809494; IBA
- crn-7 (Cell-death-related nuclease 7): involved in, IMP (occurs in hermaphrodite gonad) PMID:26251453; IBA
- cyn-13 (Peptidyl-prolyl cis-trans isomerase;Peptidyl-prolyl cis-trans isomerase E): involved in, IGI with nuc-1 PMID:12718884; IMP PMID:12718884
- dcr-1 (Death-promoting deoxyribonuclease): involved in, IGI with cps-6 PMID:20223951; IGI with crn-2 PMID:20223951; IGI with nuc-1 PMID:20223951; IBA
- nuc-1 (Deoxyribonuclease-2): involved in, IMP PMID:10716942; IMP PMID:10903446; IMP PMID:19809494; IMP PMID:26182365; 2 more
- wah-1 (Pyr_redox_2 domain-containing protein): involved in, IDA PMID:12446902; IGI with cps-6 PMID:12446902
